ER to Golgi transport vesicle membrane
Macaca mulatta, Gene Ontology annotations

The lipid bilayer surrounding a vesicle transporting substances from the endoplasmic reticulum to the Golgi.

Identifier: GO:0012507
Synonyms: COPII coated vesicle membrane; endoplasmic reticulum to Golgi transport vesicle membrane; endoplasmic reticulum-Golgi transport vesicle membrane; ER to Golgi constitutive secretory pathway transport vesicle membrane; ER-Golgi transport vesicle membrane
Parent terms: is a transport vesicle membrane; is a coated vesicle membrane; part of COPII-coated ER to Golgi transport vesicle
Child terms with annotated genes: COPII vesicle coat (13)
Aspect: cellular component
Evidence codes: IBA biological aspect of ancestor; IEA electronic annotation

Genes annotated directly (1):
- SEC22B (SEC22 homolog B, vesicle trafficking protein): is active in, IBA | located in, IEA

Genes annotated directly: located in, IEA (47):
LOC720309, LOC714964, TICAM2, F7HKL3, A0A5F8A6E2, LOC106996081, LOC723473, LOC720351, SEC23A, A0A5F8AGU7, LOC719702, SEC24C, A0A5F8AUC0, PDCD6, LOC100426197, SLC30A5, SREBF1, LOC721575, STX17, LOC106996676, SCAP, LOC694372, SEC23B, MAMU-AG, PEF1,
SEC31A, LOC715737, MAMU-B18, H9H2Y6, SEC23IP, SEC31B, MAMU-F, LOC720132, VMA21, SEC24D, MAMU-B, LOC722711, LOC106995452, AHRR, MAMU-A, TMED7, SEC24B, MAMU-I, MAMU-A3, SREBF2, SEC24A, MAMU-E

Genes annotated directly: is active in, IBA (6):
GOSR2, SEC16A, SEC16B, USO1, VTI1A, VTI1B

Further genes annotated to more specific terms (5):
CIDEB, KLHL12, SAR1A, SAR1B, SEC13
